Organism: Homo sapiens
Source: Harmonizome dataset GeneSigDB Published Gene Signatures
Set type: PubMedID
Association: gene-PubMedID associations by PubMedID of publication reporting gene signature
Measurement: association by data aggregation

Genes (1301):
AAAS AARS1 AATF ABCB1 ABCB6 ABCB7 ABCE1 ABCG1 ABHD2 ABL2 ABR ACAP3 ACOT7 ACOT9 ACP1 ACTN1 ACTN4 ACTR2 ACTR3 ADAM8 ADAMTS7 ADCY3 ADSL ADSS2 AEN
AFG2A AFG2B AGPAT2 AGPS AGTPBP1 AHCTF1 AHCY AIFM1 AIMP1 AIMP2 AKAP6 AKR1B10 ALCAM ALDH18A1 ALG10 ALG12 ALYREF AMD1 AMPH ANKH ANKRD28 ANKRD49 ANLN ANP32B ANP32E
AP1S1 AP1S2 APBB1IP APEX1 AREG ARF6 ARHGAP11A ARHGAP22 ARHGAP5 ARL4A ARL4C ARL6IP6 ARPC5L ARRB1 ARV1 ASF1B ASNS ASNSD1 ASPM ATAD3A ATAD5 ATE1 ATF4 ATM ATP1B1
ATP2B1 ATP5IF1 ATPAF1 AURKA AURKB AVEN AXIN2 AXL AZIN1 BAG1 BAG2 BANF1 BARD1 BBS12 BBS7 BCAP29 BCAR3 BCL11B BCL2L1 BCS1L BHLHE40 BICD1 BID BNIP1 BOK
BOP1 BRCA1 BRCA2 BRD7 BRIP1 BRIX1 BTAF1 BTBD10 BUB1 BUB1B BZW1 C1QBP C1QL3 C1QTNF12 CAB39 CACNA2D1 CACYBP CAD CADM4 CAPZA2 CARS1 CASP4 CASP8AP2 CAST CBR3
CBX3 CCDC112 CCDC18 CCDC34 CCDC43 CCDC47 CCDC59 CCDC82 CCDC86 CCDC88A CCDC92 CCM2 CCN2 CCNA2 CCNB1 CCNB2 CCNC CCND1 CCNE1 CCNE2 CCNF CCNG1 CCNH CCR1 CCSER2
CCT3 CCT6A CCT7 CCT8 CD28 CD2AP CD44 CD55 CDC20 CDC25A CDC25B CDC6 CDC7 CDCA2 CDCA3 CDCA7 CDCA7L CDCA8 CDK1 CDK2 CDKN1A CDR2 CDT1 CDV3 CENPA
CENPC CENPF CENPI CENPK CENPL CENPM CENPN CENPT CENPU CEP135 CEP152 CEP41 CEP55 CEP57 CEP72 CEP76 CEP83 CEP85 CEP97 CETN3 CFDP1 CFL2 CHAC1 CHAC2 CHAF1B
CHCHD6 CHEK1 CHEK2 CHM CHORDC1 CHTF18 CIBAR1 CIMAP1C CISD2 CIT CITED1 CKAP2 CKAP2L CKAP5 CLCA2 CLCF1 CLCN3 CLCN5 CLIC1 CLOCK CLPB CLSPN CNBP CNKSR2 CNTLN
COMMD8 COPS2 CORO1C COX7B CPM CPOX CPSF2 CRIP2 CRY1 CSE1L CSGALNACT2 CSPG4 CTH CTPS1 CUL1 CUL2 CUL5 CUTA CXCL10 CYCS CYP20A1 CYP24A1 CYRIB CYTH3 DAGLA
DARS1 DBF4 DBR1 DCAF4 DCK DCTPP1 DCUN1D1 DCUN1D5 DDIT3 DDX1 DDX10 DDX18 DDX20 DDX21 DDX27 DDX31 DDX39A DDX52 DDX56 DEK DEPDC1B DEPDC7 DES DGKA DHFR
DHPS DHX15 DHX37 DIMT1 DIS3 DIS3L DLD DLGAP5 DMXL2 DNA2 DNAJA3 DNAJC2 DNAJC21 DOHH DOK1 DONSON DPH1 DPH3 DPH5 DPY30 DSCC1 DSN1 DTL DTWD2 DUS2
DUS4L DUSP10 DUSP4 DUSP5 DUSP6 DUSP7 DUT DYSF E2F1 E2F5 E2F8 EAF1 EBNA1BP2 EEA1 EEF1B2 EEF1E1 EEF2K EEIG2 EFL1 EHBP1L1 EHD4 EID3 EIF1AD EIF1AX EIF1AY
EIF2A EIF2S1 EIF2S2 EIF3A EIF3C EIF3J EIF4E EIF4EBP1 EIF5 EIF5B EIF6 ELL2 ELOC EME1 EMG1 EMP1 EMP3 ENOPH1 ENY2 EPHA2 EPRS1 ERCC1 ERCC6L ERI1 ERLIN1
ESF1 ETF1 ETV4 ETV5 EVI2A EXO1 EXOC5 EXOC6 EXOSC2 EXOSC7 EXOSC8 EXTL3 EZH2 EZR F2RL1 F3 FADD FAM110A FAM111A FAM76B FANCA FANCD2 FAR1 FARSB FASTKD1
FASTKD4 FAT3 FBL FBXO5 FEN1 FGF2 FHIP1B FIGNL1 FJX1 FKBP3 FKBP4 FKBP5 FKTN FLACC1 FLNA FLNB FLT1 FNBP1L FOSL1 FOXM1 FOXS1 FSIP1 FTSJ3 FXYD5 G2E3
GABPA GALNT7 GAR1 GARIN1B GARS1 GART GAS2L3 GCAT GCHFR GCLM GCNT1 GCNT2 GCSH GEMIN6 GEN1 GHITM GINS1 GINS2 GINS3 GINS4 GK GLB1L2 GLCE GLIPR2 GLMN
GLRX3 GLS GMNN GNAI1 GNAI3 GNAO1 GNAQ GNB1 GNG5 GNL2 GNL3 GOT2 GPAT3 GPD2 GPHN GPR19 GPRC5A GREM2 GRK6 GSR GSTCD GTF2H1 GTPBP10 GTPBP4 GTSE1
GUF1 GZMB H1-1 H1-5 H2AC14 H2AC15 H2AC20 H2AC21 H2AX H2BC13 H2BC14 H2BC3 H2BC4 H3C8 H4C14 HADHB HAPLN1 HAT1 HAUS1 HAUS3 HAUS4 HAUS8 HBEGF HBS1L HCCS
HDGF HEATR1 HEATR3 HELLS HERC3 HGH1 HIP1R HIRIP3 HMGA1 HMGN5 HMOX1 HNRNPA1 HNRNPA2B1 HNRNPAB HNRNPLL HNRNPM HOMER2 HPCAL1 HS3ST5 HSP90AA1 HSPA14 HSPA4 HSPA9 HSPD1 HSPE1
HSPH1 HTATSF1 HYCC1 IDH3A IFRD2 IFT74 IGFBP4 IK IL18 IL20RB IL33R IMMT IMPA2 INCENP IPO4 IPO5 IPO7 IQGAP1 IQGAP3 ITGA1 ITGA2 ITGA5 ITGA6 ITPA IVNS1ABP
JAG1 JDP2 JPT2 JUN KBTBD3 KCNA3 KCND3 KCNIP4 KCTD9 KHDRBS3 KIF11 KIF15 KIF18A KIF18B KIF20A KIF20B KIF22 KIF23 KIF24 KIF2A KIF2C KIF4A KIF5B KITLG KLF2
KLF4 KLF6 KLF7 KLHL21 KNL1 KNSTRN KNTC1 KPNA1 KPNA2 KPNA3 KPNA4 KPNA5 KPNB1 KRAS KRCC1 KRR1 L2HGDH LARP1 LARP1B LARP7 LARS1 LBR LFNG LIG1 LIMD1
LIMS1 LIN54 LIN7C LIN9 LMBRD2 LMNA LMNB1 LMNB2 LMO7 LNPK LONP1 LPCAT1 LPGAT1 LRP8 LRRC1 LRRC15 LRRC59 LRRC8B LRRCC1 LRRFIP1 LRRFIP2 LRTM2 LSM11 LSM4 LSM5
LYAR LYRM2 LYSMD2 MAD2L1 MAGOH MAK16 MANEA MAP1A MAP1B MAP3K6 MAP6 MAPK6 MAPRE1 MARS1 MAST2 MASTL MBOAT1 MBTPS2 MCFD2 MCM10 MCM2 MCM6 MCM7 MCM8 MDFIC
ME2 MED14 MEF2C MELK MEMO1 MET METAP1D METAP2 METTL2A METTL5 MFAP3L MID2 MIS18A MIX23 MLH1 MMACHC MMGT1 MMP1 MMP10 MMP13 MND1 MNS1 MOB1B MOB4 MORC4
MOSPD1 MPC1 MPHOSPH10 MPHOSPH9 MRPL12 MRPL30 MRPL38 MRPL42 MRPL45 MRPL47 MRPL55 MRPS10 MRPS14 MRPS18B MRPS30 MRTO4 MSH2 MSH3 MSN MTAP MTDH MTERF3 MTFR1 MTHFD1 MTHFD1L
MTHFD2 MTMR10 MXD3 MYADM MYBBP1A MYBL1 MYBL2 MYC MYO9A NAA15 NAA25 NAA40 NAA50 NABP1 NAE1 NAGK NAP1L1 NARS1 NASP NAV2 NAV3 NCAPD2 NCEH1 NCKAP1 NCS1
NDC80 NDE1 NDUFAF4 NECTIN3 NEDD4L NEIL3 NEK2 NHERF2 NHP2 NIBAN1 NIBAN2 NIFK NIP7 NLE1 NMD3 NME1 NME2 NMRAL1 NOC2L NOC4L NOL10 NOL12 NOL7 NOL8 NOL9
NOLC1 NOP14 NOP56 NOP58 NPAS2 NPAT NPM1 NPM3 NQO1 NRAS NRG1 NRM NRP2 NSA2 NSD2 NSMCE2 NSUN2 NT5C3A NT5DC2 NUBP1 NUCLEOLIN NUDCD1 NUDCD2 NUDT5 NUF2
NUFIP1 NUP107 NUP133 NUP153 NUP155 NUP205 NUP35 NUP37 NUP50 NUP54 NUP58 NUP85 NUP93 NUSAP1 OBI1 ODC1 ODF2L OGFOD1 OGFRL1 OLA1 ORC1 ORC2 ORC6 OSBPL3 OSGEP
OTUD4 OTUD6B OXNAD1 P3H2 P4HA3 PA2G4 PABIR2 PACSIN2 PAICS PAK1IP1 PALB2 PALS2 PARP1 PARS2 PARVB PASK PBK PCK2 PCLAF PCNA PCP4 PCYOX1L PDAP1 PDCD10 PDCD5
PDCL3 PDGFA PDHA1 PDIK1L PDLIM1 PDLIM5 PDLIM7 PDS5A PDZD8 PELO PFKFB1 PFKP PFN1 PGAM5 PGAP6 PGM2L1 PHF19 PHGDH PHLDA3 PHTF2 PI4K2B PID1 PIEZO1 PIGM PIGN
PIGW PIK3C2B PIK3CD PIMREG PINX1 PITPNM2 PITRM1 PKMYT1 PKN2 PKN3 PLA2G4A PLAUR PLCB1 PLEKHA1 PLK1 PLK4 PLP2 PLPP2 PMAIP1 PMF1 PMS2 PNO1 PNPT1 POC1A PODXL
POGLUT3 POLA2 POLD1 POLD2 POLD3 POLE POLE2 POLH POLQ POLR1A POLR1B POLR1F POLR1G POLR2F POLR3D POLR3G POMGNT1 POP1 POP4 PPA1 PPAT PPID PPIG PPIL3 PPP1R14B
PPP1R15A PPP2R2D PPP4R3B PPRC1 PPWD1 PRC1 PRDM1 PRDX1 PRIM1 PRIM2 PRIMPOL PRKAR2A PRKCA PRKCI PRKX PRMT3 PRMT5 PRMT7 PRPF38A PRPF38B PRPF40A PRPS1 PRPS2 PRR11 PRRG4
PSAT1 PSIP1 PSMA3 PSMC6 PSMD12 PSMD14 PSMG2 PSPH PTAFR PTCD3 PTER PTGES3 PTGS2 PTPN4 PTPRE PTRH2 PURB PUS1 PUS7 PVR PWP2 PWWP3B QSER1 QSOX2 R3HDM1
RAB21 RAB32 RAB9B RABGGTB RACGAP1 RAD18 RAD50 RAD51 RAD51AP1 RAD51B RAD51C RALA RAN RANBP1 RANBP6 RAP1GAP2 RAPGEF6 RARS1 RARS2 RASA1 RASA2 RASGRP3 RBBP5 RBFOX1 RBM28
RBM34 RBM41 RBMX2 RCC2 RECQL4 REEP4 RELT REXO2 RFC1 RFC2 RFC3 RFC4 RFC5 RGS17 RIN1 RIOK1 RIOK2 RIOX2 RIPK3 RNASEH2B RNFT1 ROCK1 ROCK2 RP2 RPA1
RPA2 RPE RPF2 RPL31 RPP30 RPP38 RPS6KA2 RRAS2 RRM2 RRP1 RRP15 RRP9 RRS1 RSL1D1 RSL24D1 RTKN2 RTTN RUFY3 RUVBL1 RUVBL2 RWDD4 RYBP S100A10 S100A7A SACK1D
SACM1L SACS SAMD4B SARS1 SASS6 SAXO6 SCARB1 SCOC SDAD1 SDC1 SEC11C SEMA3A SEMA3E SENP2 SEPTIN7 SERPINB6 SERPINE1 SERTAD2 SET SFMBT2 SGF29 SGK1 SGMS1 SGMS2 SGO1
SGO2 SGPP1 SH3BP4 SH3GL3 SH3KBP1 SHC4 SHMT1 SHMT2 SIAE SIPA1L3 SIVA1 SKA1 SKA2 SLC16A6 SLC19A1 SLC1A4 SLC1A5 SLC20A1 SLC25A13 SLC25A24 SLC25A33 SLC25A37 SLC25A5 SLC30A4 SLC35A3
SLC35B3 SLC35D1 SLC35E4 SLC35F2 SLC38A2 SLC39A13 SLC4A7 SLC5A3 SLC5A6 SLC6A8 SLC7A1 SLC7A11 SLC7A5 SLC7A6 SLC7A7 SLF1 SLFN13 SLK SMARCA5 SMARCAD1 SMC2 SMC3 SMC4 SMC5 SMC6
SMG5 SMIM3 SMN1 SMS SNRPA SNRPB2 SNRPD1 SNRPE SNRPF SNX10 SNX7 SNX8 SOAT1 SOCS5 SPC25 SPDL1 SPIN4 SPRY4 SPRYD4 SQOR SRFBP1 SRM SRP54 SRP9 SRPK1
SRSF7 SSB SSRP1 SSX2IP ST3GAL4 ST7 STAG1 STAG2 STAM STC2 STIL STIP1 STK10 STK24 STK26 STMN1 STMN2 STRBP STXBP6 SUPT16H SUV39H1 SUV39H2 SYNCRIP SYPL1 TACC2
TACC3 TAF1 TAF13 TAF1D TAF6L TAF9 TAGLN TALDO1 TANK TARDBP TARS1 TARS2 TBC1D1 TCEA1 TCERG1 TCOF1 TCP1 TCP11L1 TENT2 TENT4B TERF1 TES TEX10 TEX9 TFB1M
TFRC TGFB1I1 TGFB3 THAP12 THG1L THOC1 THOC2 THOP1 THUMPD3 TIAL1 TIMCC TIMM10 TIMM13 TIMM44 TIMM8A TIMM9 TLR4 TMEM107 TMEM109 TMEM120A TMEM126A TMEM131 TMEM209 TMEM43 TMEM68
TMEM97 TMPO TMPRSS11F TMX1 TNFRSF12A TNFSF18 TOMM20 TOMM40 TOMM70 TONSL TOPBP1 TOX TPCN1 TPM3 TPMT TPP2 TPR TPX2 TRA2B TRAIP TRIB3 TRIM16 TRIM37 TRIM59 TRIP13
TRMT10A TRMT11 TRMT6 TRMT61A TRNT1 TROAP TRPV2 TRUB1 TSLIG3A TTC7A TTC9C TTK TUBA1B TUBA4A TUBB TUBB3 TUBB4B TUBB6 TUBE1 TUBG1 TUBGCP2 TXNRD1 TYMS UBA6 UBAP2
UBASH3B UBE2T UBE2V2 UBE3A UBE3C UBL4A UBR7 UBTD1 UCHL3 UCHL5 UCK2 UMPS UNG UPF3B UPRT USP1 USP10 USP14 USP15 USP16 USP31 UTP15 UTP18 UTP20 UTP3
VARS1 VCAN VLDLR VPS35 VPS36 VPS37B VRK1 VRK2 WARS1 WDHD1 WDR1 WDR12 WDR3 WDR43 WDR46 WDR5 WDR74 WDR75 WDR77 WDR89 WEE1 WSB1 XK XKR5 XPO1
XPO4 XPOT XRCC2 XYLB YARS1 YARS2 YBX3 YES1 YTHDF3 YWHAH ZBED4 ZBTB18 ZBTB41 ZC3H12C ZC3H15 ZC3H8 ZDHHC13 ZDHHC21 ZFAND2A ZMYND19 ZNF367 ZNF511 ZNF800 ZNHIT6 ZNRD2
ZW10

Gene set: 20937356-TableS2
Study: PMID:20937356
Link: http://genesigdb.org/genesigdb/signaturedetail.jsp?signatureId=20937356-TableS2
